# single-stranded DNA endonuclease activity

Organism: Sus scrofa
Source: Gene Ontology annotations
Aspect: molecular function
Evidence codes: IBA biological aspect of ancestor; IEA electronic annotation

Catalysis of the hydrolysis of ester linkages within a single-stranded deoxyribonucleic acid molecule by creating internal breaks.

Genes annotated directly (8):
- DCLRE1C (DNA cross-link repair 1C): enables, IEA
- RAD50 (RAD50 double strand break repair protein): contributes to, IEA
- ASTE1 (asteroid homolog 1): enables, IEA
- BIVM (basic, immunoglobulin-like variable motif containing): enables, IBA
- ERCC1 (ERCC excision repair 1, endonuclease non-catalytic subunit): contributes to, IEA
- RBBP8 (RB binding protein 8, endonuclease): enables, IEA
- ERCC5 (ERCC excision repair 5, endonuclease): enables, IBA
- MRE11 (MRE11 homolog, double strand break repair nuclease): enables, IBA; IEA

Further genes annotated to more specific terms (3):
XRCC1 SND1 ERCC4

Identifier: GO:0000014
Synonyms: single-stranded DNA endodeoxyribonuclease activity
Parent terms: is a DNA endonuclease activity; is a hydrolase activity, acting on ester bonds
Child terms with annotated genes: 3' overhang single-stranded DNA endonuclease activity (5)
